Set: PMC12263605-DataSheet1.pdf-249-MYCN_MYCN
Species: Homo sapiens
Database: Harmonizome dataset Rummagene Transcription Factor Associations 2026
Study: PMC12263605
Set type: transcription factor
Association: gene-transcription factor associations from automated text-mining of biomedical literature
Measurement: association by text-mining

Genes (39):
IRF1 ABCB1 HTR3B MMEL1 NPY TMPO GNAI2 TPO BANK1 AP1S3 ABCC8 RAD51C KCNJ1 IL2RB GAA HNF1A KDR SAMHD1 KCNJ18 CACNB4 FGF23 NEXN PKLR POMGNT1 TMPRSS6
PIK3R2 TREX1 ARID4A PXK DIS3 GLA SLC11A2 TSC1 SMARCA4 MLLT10 ADA WWOX HP TEK
